GO term: cellular component disassembly involved in execution phase of apoptosis
Species: Macaca mulatta
Database: Gene Ontology annotations
Description: The breakdown of structures such as organelles, proteins, or other macromolecular structures during apoptosis.
Identifier: GO:0006921
Parent terms: is a cellular component disassembly; part of execution phase of apoptosis
Child terms with annotated genes: apoptotic nuclear changes (16)
Aspect: biological process
Evidence codes: IEA electronic annotation

Genes annotated directly (1):
- BOK (BCL2 family apoptosis regulator BOK): involved in, IEA

Further genes annotated to more specific terms (16):
DICER1, DFFA, FOXL2, ACVR1C, VPS54, DNASE1L3, DEDD2, DNASE2, CDK5RAP3, GPER1, DFFB, ERN2, EXOG, TOP2A, DNASE2B, BLCAP
